Organism: Escherichia coli K-12
Source: Gene Ontology annotations
Aspect: biological process
Evidence codes: IBA biological aspect of ancestor; IDA direct assay; IEA electronic annotation; IMP mutant phenotype

Genes annotated directly (4):
- proS (proline--tRNA ligase): involved in, IMP PMID:22128149
- ybaK (Cys-tRNA(Pro)/Cys-tRNA(Cys) deacylase YbaK): involved in, IMP PMID:15886196; IBA
- yeaK (mischarged aminoacyl-tRNA deacylase): involved in, IDA PMID:25918376; IBA
- dtd (D-aminoacyl-tRNA deacylase): involved in, IMP PMID:15292242

Genes annotated directly: involved in, IEA (5):
ileS, leuS, thrS, valS, alaS

GO term: aminoacyl-tRNA metabolism involved in translational fidelity
Any process which detects an amino-acid acetylated tRNA is charged with the correct amino acid, or removes incorrect amino acids from a charged tRNA. This process can be performed by tRNA synthases, or by subsequent reactions after tRNA aminoacylation.
Identifier: GO:0106074
Parent terms: is a tRNA metabolic process; is a regulation of translational fidelity
